GOBP_NEGATIVE_REGULATION_OF_NEURAL_PRECURSOR_CELL_PROLIFERATION
Homo sapiens, MSigDB 2026.2.Hs, GO biological process

negative regulation of neural precursor cell proliferation

Exact source: GO:2000178

Members (17):
- APPL2 (adaptor protein, phosphotyrosine interacting with PH domain and leucine zipper 2)
- CNTF (ciliary neurotrophic factor)
- CNTFR (ciliary neurotrophic factor receptor)
- GATA2 (GATA binding protein 2)
- GDPD2 (glycerophosphodiester phosphodiesterase domain containing 2)
- KDM2B (lysine demethylase 2B)
- MIR137 (microRNA 137)
- NF1 (neurofibromin 1)
- PDE9A (phosphodiesterase 9A)
- PTN (pleiotrophin)
- SHOC2 (SHOC2 leucine rich repeat scaffold protein)
- SIRT2 (sirtuin 2)
- SLC16A2 (solute carrier family 16 member 2)
- SLC6A4 (solute carrier family 6 member 4)
- SPINT1 (serine peptidase inhibitor, Kunitz type 1)
- TGFB1 (transforming growth factor beta 1)
- WNT5A (Wnt family member 5A)
